adaptive immune response (GO:0002250)
Rattus norvegicus, miEAA, GO Annotations indirect mature

microRNAs (2):
rno-miR-210-5p, rno-miR-542-3p
